# spermatogenesis

Organism: Bos taurus
Source: Gene Ontology annotations
Aspect: biological process
Evidence codes: IBA biological aspect of ancestor; IEA electronic annotation; ISS sequence or structural similarity

The developmental process by which male germ line stem cells self renew or give rise to successive cell types resulting in the development of a spermatozoa.

Genes annotated directly (7):
- SPATA16 (spermatogenesis associated 16): involved in, IEA; IBA
- TDRD7 (tudor domain containing 7): involved in, ISS; IBA; IEA
- BCL6 (BCL6 transcription repressor): involved in, ISS PMID:11092811
- TNP2 (transition protein 2): involved in, IEA; IBA
- M1AP (meiosis 1 associated protein): involved in, IEA; IBA; ISS PMID:16881047
- FKBP6 (FKBP prolyl isomerase family member 6 (inactive)): involved in, IEA; ISS; IBA
- SPATA6 (spermatogenesis associated 6): involved in, IEA; IBA; ISS

Genes annotated directly: involved in, IEA (67):
RBM46, SPATA6L, HSF2BP, TXNDC8, ZNF628, BTBD18, FOXA3, TRIP13, JAG2, CCDC34, TSSK3, SPATA20, MOV10L1, LOC101906280, LRRC46, DMC1, TDRD9, SOHLH2, SYCE3, CFAP91, PUM1, GK2, AKAP4, C10H14orf39, MEA1,
SLC19A2, HSF5, ADGB, TMPRSS12, CETN2, PIWIL2, MORC1, CDYL, TNP1, RSBN1, HERPUD2, TDRP, EFCAB9, ZCWPW1, ZSCAN21, CDK16, YY1, TCFL5, STK33, CUL4A, PRM1, IHO1, PNLDC1, CABS1, NLRP14,
FOXJ2, IFT81, PLN, KATNAL1, ZNF296, A0A3Q1NN91, TESMIN, REC114, MEIOC, BRDT, SPPL2C, C22H3orf62, XRN2, SHISA6, SPAG17, BAG6, CLOCK

Genes annotated directly: involved in, IBA (18):
CATSPER1 CCDC28A CNBD2 DAZAP1 IFTAP LOC100299732 LRGUK MEI4 NICOL1 NR0B1 PIWIL3 PRSS21 RPL10 TDRD1 TDRD6 TDRKH TTLL8 UTS2R

Genes annotated directly: involved in, IEA; ISS (5):
CYLC1, ARRDC5, ASZ1, SLC25A31, SPATA46

Genes annotated directly: involved in, ISS; IEA (11):
- CCER1 (coiled-coil glutamate rich protein 1)
- PFN4 (profilin family member 4)
- ZDHHC5 (zinc finger DHHC-type palmitoyltransferase 5)
- LGR4 (leucine rich repeat containing G protein-coupled receptor 4)
- METTL14 (methyltransferase 14, N6-adenosine-methyltransferase non-catalytic subunit)
- DHX36 (DEAH-box helicase 36)
- DRC7 (dynein regulatory complex subunit 7)
- CCIN (calicin)
- HORMAD1 (HORMA domain containing 1)
- IFT20 (intraflagellar transport 20)
- GJA1 (gap junction protein alpha 1)

Genes annotated directly: involved in, ISS (17):
HSPA2, DDX4, SOD1, HOATZ, KIT, ALKBH5, PRM2, KLC3, CIBAR1, GPX4, DNAJA1, VDAC3, PROK2, CYLC2, IFT27, ZC3H14, CATSPERD

Genes annotated directly: involved in, IBA; IEA (5):
- PIWIL1 (piwi like RNA-mediated gene silencing 1)
- PMFBP1 (polyamine modulated factor 1 binding protein 1)
- SHCBP1L (SHC binding and spindle associated 1 like)
- SPATA25 (spermatogenesis associated 25)
- TSKS (testis specific serine kinase substrate)

Genes annotated directly: involved in, ISS; IBA (4):
- MAEL (maelstrom spermatogenic transposon silencer)
- PAFAH1B2 (platelet activating factor acetylhydrolase 1b catalytic subunit 2)
- PAFAH1B3 (platelet activating factor acetylhydrolase 1b catalytic subunit 3)
- RPL10L (ribosomal protein L10 like)

Further genes annotated to more specific terms (103):
ABHD2 ACRBP ACTL7A ACTL9 ADAD2 ADGRG2 AGFG1 AGFG2 ARMC12 ARMC2 ASB14 BSP1 BSP3 BSP5 CABYR CATSPER2 CATSPER3 CATSPER4 CATSPERB CATSPERE CATSPERZ CCDC146 CCDC181 CCDC42 CCDC62
CCDC63 CEP131 CFAP157 CFAP20 CFAP206 CFAP43 CFAP53 CFAP58 CFAP61 CFAP97D1 CFTR CHD5 CIB1 DDX25 DEFB1 DNAH1 DNAH12 DNAH3 DNAH7 DPY19L2 DRC9 ELSPBP1 F1MJB9 FNDC3A FNDC8
FXR1 GALNTL5 GARIN1A GARIN1B H2BC1 IQCF1 IZUMO3 KAT5 LOC100299268 MEIG1 NECTIN2 NME5 PCSK4 PDCL2 PLD6 PRKACA PSME4 RFX2 RIMBP3B RNF8 ROPN1 ROPN1L RSPH1 RSPH6A SEH1L
SEPTIN12 SEPTIN14 SLC26A3 SPACA1 SPACDR SPEF2 SPEM1 SPICE1 SPINK2B SYCP3 TDRD5 TOPAZ1 TPGS1 TSSK1 TSSK2 TSSK4 TSSK6 TTC12 TTC21A TTLL1 TUBG1 VPS13B VPS54 YIF1B YTHDF2
ZMYND12 ZMYND15 ZPBP2

Identifier: GO:0007283
Synonyms: generation of spermatozoa
Parent terms: is a developmental process involved in reproduction; is a male gamete generation
Child terms with annotated genes: spermatogonial cell division (1); spermatocyte division (1); spermatid differentiation (128)
